Uncharacterized-5 iModulon
Staphylococcus aureus USA300, iModulonDB, dataset staph_precise165

Function: Uncharacterized
Category: uncharacterized
Method: independent component analysis of an RNA expression compendium
Expression variance explained: 1.13%

Member genes:
- USA300HOU_RS00190: hypothetical protein
- USA300HOU_RS00215: hypothetical protein
- USA300HOU_RS14925: hypothetical protein
- USA300HOU_RS00250: hypothetical protein
- ccU (USA300HOU_RS00285): hypothetical protein [Function unknown]
- USA300HOU_RS00315: Crp/Fnr family transcriptional regulator [Transcription]
- USA300HOU_RS00330: ArgR family transcriptional regulator [Transcription]
- USA300HOU_RS00405: hypothetical protein
- USA300HOU_RS00460: hypothetical protein
- USA300HOU_RS00485: DUF4865 domain-containing protein
- USA300HOU_RS01425: hypothetical protein
- USA300HOU_RS01470: DUF5079 domain-containing protein
- USA300HOU_RS02085: transposase [Replication, recombination and repair]
- dgK (USA300HOU_RS02925): deoxyguanosine kinase [Nucleotide transport and metabolism]
- USA300HOU_RS03125: hypothetical protein [Function unknown]
- USA300HOU_RS15100: hypothetical protein [Function unknown]
- USA300HOU_RS03160: hypothetical protein [Function unknown]
- USA300HOU_RS03175: hypothetical protein [Function unknown]
- USA300HOU_RS03295: hypothetical protein
- USA300HOU_RS03725: hypothetical protein
- USA300HOU_RS03830: hypothetical protein
- USA300HOU_RS04240: hypothetical protein
- USA300HOU_RS04315: hypothetical protein
- USA300HOU_RS04320: hypothetical protein
- USA300HOU_RS04380: hypothetical protein
- USA300HOU_RS04455: hypothetical protein
- USA300HOU_RS04545: hypothetical protein
- USA300HOU_RS04560: hypothetical protein
- USA300HOU_RS04610: hypothetical protein
- USA300HOU_RS04615: hypothetical protein
- USA300HOU_RS05170: hypothetical protein [Function unknown]
- ykrP (USA300HOU_RS05225): acyltransferase [Carbohydrate transport and metabolism]
- USA300HOU_RS05440: hypothetical protein
- USA300HOU_RS05770: hypothetical protein
- USA300HOU_RS05790: hypothetical protein
- yggT (USA300HOU_RS05980): cell division protein [Function unknown]
- USA300HOU_RS06330: hypothetical protein
- USA300HOU_RS06600: hypothetical protein
- USA300HOU_RS06630: hypothetical protein
- USA300HOU_RS06660: hypothetical protein
- USA300HOU_RS06680: hypothetical protein [Signal transduction mechanisms]
- USA300HOU_RS06685: hypothetical protein
- USA300HOU_RS06695: hypothetical protein
- USA300HOU_RS06725: hypothetical protein
- USA300HOU_RS06915: hypothetical protein
- USA300HOU_RS07135: protein msa
- USA300HOU_RS07740: hypothetical protein
- USA300HOU_RS08085: hypothetical protein
- USA300HOU_RS08180: membrane protein
- USA300HOU_RS08530: hypothetical protein
- USA300HOU_RS08670: hypothetical protein
- USA300HOU_RS15345: hypothetical protein
- ytzB (USA300HOU_RS09275): peptidase [Function unknown]
- USA300HOU_RS09445: hypothetical protein
- USA300HOU_RS09460: hypothetical protein
- USA300HOU_RS09565: hypothetical protein
- USA300HOU_RS09600: hypothetical protein [Function unknown]
- USA300HOU_RS09605: NTPase
- coabC (USA300HOU_RS09690): enterotoxin [Coenzyme transport and metabolism]
- USA300HOU_RS09830: hypothetical protein [Function unknown]
- USA300HOU_RS09895: hypothetical protein
- USA300HOU_RS10150: membrane protein
- USA300HOU_RS10370: staphostatin A
- USA300HOU_RS10450: hypothetical protein
- USA300HOU_RS10480: membrane protein
- USA300HOU_RS10490: membrane protein
- USA300HOU_RS10505: hypothetical protein
- USA300HOU_RS10535: hypothetical protein
- USA300HOU_RS10545: hypothetical protein
- USA300HOU_RS10845: hypothetical protein
- USA300HOU_RS10855: toxin MazF [Function unknown]
- ydiL (USA300HOU_RS10935): CPBP family intramembrane metalloprotease [Function unknown]
- USA300HOU_RS10980: hypothetical protein
- USA300HOU_RS11345: membrane protein [Function unknown]
- USA300HOU_RS11605: hypothetical protein [Function unknown]
- USA300HOU_RS11740: multidrug resistance efflux pump SepA
- USA300HOU_RS11915: hypothetical protein
- USA300HOU_RS11920: hypothetical protein
- USA300HOU_RS11980: hypothetical protein
- USA300HOU_RS12185: hypothetical protein
- USA300HOU_RS12245: hypothetical protein
- USA300HOU_RS12445: hypothetical protein
- USA300HOU_RS12490: hypothetical protein
- USA300HOU_RS12530: hypothetical protein
- USA300HOU_RS12995: hypothetical protein
- USA300HOU_RS13080: hypothetical protein
- USA300HOU_RS13395: hypothetical protein
- USA300HOU_RS13515: hypothetical protein
- sarA (USA300HOU_RS13535): transcriptional regulator [Transcription]
- USA300HOU_RS13695: peptide ABC transporter ATP-binding protein [Inorganic ion transport and metabolism]
- USA300HOU_RS15925
- USA300HOU_RS13860: hypothetical protein
- USA300HOU_RS13935: N-acetyltransferase [Function unknown]
- USA300HOU_RS14120: hypothetical protein
- USA300HOU_RS14135: hypothetical protein
- USA300HOU_RS15855
- USA300HOU_RS15640: replication protein
